LINC00682
Homo sapiens, Enrichr library lncHUB lncRNA Co-Expression

Set type: genes whose expression correlates most with the named gene across public RNA-seq samples
Resource: https://amp.pharm.mssm.edu/lnchub/

Genes (100):
UNC5A, CELF3, SLC10A4, TBX20, KCNG4, INA, CHGB, FAM163B, MARCHF11, TMOD1, INSM1, TCEAL6, NEUROD4, MAB21L2, PHOX2A, TLX2, SCG5, PCBP3, PRLHR, EEF1A2, GPR22, SHF, SLC6A2, TSTD2, CYB561,
HNRNPUL2-BSCL2, SLC18A1, EML5, HTATSF1, SCG2, VWA5B2, GCH1, NTRK1, FAIM2, HAND2, STMN2, RIPPLY2, PROKR1, TTC8, SYP, HCN1, MAB21L1, BEGAIN, CHGA, DMRTC1, PRCD, SYT4, ST8SIA3, PAK3, UCHL1,
TMEM130, CHRNB4, AKAIN1, TCEAL7, DBH, TPBGL, CELF4, TH, TMEM179, CAMK4, PHOX2B, FAM163A, DDC, L1CAM, DMRTC1B, SLC18A2, CELF6, TERF2IP, FAM162B, CFAP20, CDK5R2, CHRNA7, TMIE, APLP1, DGKK,
RUNDC3A, CHRFAM7A, PTPRN, NAP1L5, CACNA2D3, MAP6, QDPR, PENK, CHRNA3, TAGLN3, SYT5, CPLX2, AMPD2, BEX1, RIMBP2, DRGX, DUSP26, SEZ6L2, MRAP2, PLCXD3, BSCL2, NT5DC2, RAB3C, DRD2, ATP1A3
